Organism: Homo sapiens
Source: GeneSigDB
Tissue: Breast
Study organism: Human
Platform: affy_U133Plus2
Source paper: PMID 20479250, TableS41

Genes (234):
ABCA5, AC024270.1, ACSL5, ADORA2A, AK4P3, ALDH5A1, ALOX5, APPBP2, AR, ARHGDIB, ARNT2, ARPP19, ASNS, ATP1B1, ATP6V0E1, BCL2, BEX3, BIRC3, BST2, BTN3A3, C2CD2, C4B, CALML5, CAP2, CAPN2,
CASP1, CBR3, CBS, CCL5, CCT2, CD74, CDCP1, CDV3, CEACAM5, CEACAM6, CFB, CGA, CISD1, CLMN, CPE, CRAT, CRYBG1, CST4, CTBP2, CTD-2514K5.2, CTNND2, DACH1, DDHD2, DHTKD1, DHX40,
DOP1B, DSP, DTNA, E2F5, ECHDC1, EHF, EIF2S3, ENC1, ENPP4, ENTPD3, ENTPD5, EPHA3, EPHX1, ERAP1, ERAP2, ESR1, EVL, FGFR2, FMOD, FOXI1, FXYD5, FZD6, GAD1, GALNT10, GALNT2,
GALNT7, GINS2, GLRB, GLRX, GMDS, GNA14, GOLM1, GPC4, GPR137B, GRB14, GRB7, GSTP1, GULP1, H2AC11, H2AC19, H2AC25, H2AC8, H2BC21, HLA-B, HLA-DMA, HLA-DMB, HLA-DQB2, HMGCS2, HOMER1, HPGD,
HSPA4L, HSPA6, ICAM1, ID2, ID4, IER3IP1, IGSF3, IQGAP2, IRS2, KAZN, KDELR3, KIF13B, KLF4, KRT7, LDHB, LEF1, LGALS3, LGALS8, LGALS9, LIMCH1, LPXN, LTF, LY75, MAFF, MAN1C1,
MAP9, MET, MMD, MNAT1, MSX2, MT1E, MUC1, MYC, MYO10, NAT1, NEDD9, NIBAN1, NKX3-1, NOD2, NOTCH2, NPAS2, OAS2, OAZ3, OGN, ORC5, OXTR, PAM, PDE4DIP, PDP1, PDZK1IP1,
PERP, PFDN4, PFKM, PFN2, PIGF, PIK3R1, PIK3R3, PITX1, PLA2G2A, PLAAT4, PLAT, PLCB4, PLN, PLOD2, PMP22, PPFIBP2, PPM1D, PRRC2C, PRRG4, PSD3, PSIP1, PSMD12, PTRH2, PYCARD, QSOX1,
RAD21, RAD51C, RAMP1, RBPMS, REEP1, REPS2, RET, RLN2, RNFT1, RPL14, RPS6KB1, RRAGD, RRAS2, SASH1, SCGB1D2, SCGB2A2, SDC2, SEPTIN6, SERPINA3, SGCE, SH3BP4, SHANK2, SIK1, SINHCAF, SLC17A5,
SMG8, SMYD3, SNX7, SORL1, SP140L, SPAG16, SPTLC2, SQLE, SRI, TACSTD2, TCEAL9, TCIM, TFAP2A, THBD, TLE1, TMPRSS3, TMSB15B, TNFSF10, TNIK, TOX3, TPD52L1, TRAF5, TRIM2, TUBD1, TXN,
UCP2, WASF3, WNT5A, YBX3, ZBTB10, ZC2HC1A, ZFP36L1, ZFP36L2, ZIM2

Signature: Breast_Loi10_278genes
TableS4=PIK3CA-GS predictor FC>1.3 p<0.05
